response to mycotoxin
Homo sapiens, miEAA, miRPathDB GO Biological process mature

microRNAs (2):
hsa-miR-5681a, hsa-miR-92a-3p
